Gene list: Female Infertility
Species: Homo sapiens
Database: Harmonizome dataset DisGeNET Gene-Phenotype Associations
Link: https://www.disgenet.org/browser/0/1/0/C0021361
Set type: phenotype
Association: gene-phenotype associations curated from genetic association studies
Measurement: genetic association by data aggregation from genome-wide association and other genetic association studies

Genes (36):
- NR2F2 (nuclear receptor subfamily 2 group F member 2)
- CCN2 (cellular communication network factor 2)
- ZP2 (zona pellucida glycoprotein 2)
- TLE6 (TLE family member 6, subcortical maternal complex member)
- CYP17A1 (cytochrome P450 family 17 subfamily A member 1)
- TP53 (tumor protein p53)
- LIF (LIF interleukin 6 family cytokine)
- CACNA2D2 (calcium voltage-gated channel auxiliary subunit alpha2delta 2)
- ADIPOR2 (adiponectin receptor 2)
- ESR1 (estrogen receptor 1)
- MTHFR (methylenetetrahydrofolate reductase)
- PANX1 (pannexin 1)
- ADIPOR1 (adiponectin receptor 1)
- CYP19A1 (cytochrome P450 family 19 subfamily A member 1)
- SMO (smoothened, frizzled class receptor)
- NR5A2 (nuclear receptor subfamily 5 group A member 2)
- TUBB8 (tubulin beta 8 class VIII)
- DHFR (dihydrofolate reductase)
- NR1I2 (nuclear receptor subfamily 1 group I member 2)
- PGR (progesterone receptor)
- ESR2 (estrogen receptor 2)
- LEP (leptin)
- MAPK3 (mitogen-activated protein kinase 3)
- FOXL2 (forkhead box L2)
- MAPK1 (mitogen-activated protein kinase 1)
- CEBPA (CCAAT enhancer binding protein alpha)
- LEPR (leptin receptor)
- AR (androgen receptor)
- CEBPB (CCAAT enhancer binding protein beta)
- LHB (luteinizing hormone subunit beta)
- PRL (prolactin)
- HUWE1 (HECT, UBA and WWE domain containing E3 ubiquitin protein ligase 1)
- BMAL1 (basic helix-loop-helix ARNT like 1)
- STAG3 (STAG3 cohesin complex component)
- FSHB (follicle stimulating hormone subunit beta)
- PAPPA (pappalysin 1)
